# procaine pharmacodynamics pathway

Organism: Homo sapiens
Source: Rat Genome Database Pathway Ontology annotations
Evidence codes: EXP inferred from experiment

The pathway of procaine-target interaction and of the biochemical or physiological responses to drug. Genetic variations can cause differences in the response of the organism to the drug.

Genes annotated directly: EXP from SMPDB (30):
- ATP1B4 (ATPase Na+/K+ transporting family member beta 4)
- ATP1B2 (ATPase Na+/K+ transporting subunit beta 2)
- ATP1A1 (ATPase Na+/K+ transporting subunit alpha 1)
- SCN10A (sodium voltage-gated channel alpha subunit 10)
- SLC6A2 (solute carrier family 6 member 2)
- HTR1A (5-hydroxytryptamine receptor 1A)
- FXYD2 (FXYD domain containing ion transport regulator 2)
- SLC6A4 (solute carrier family 6 member 4)
- CHRNA4 (cholinergic receptor nicotinic alpha 4 subunit)
- SCN1B (sodium voltage-gated channel beta subunit 1)
- PCSK2 (proprotein convertase subtilisin/kexin type 2)
- OPRM1 (opioid receptor mu 1)
- ADRA1A (adrenoceptor alpha 1A)
- CHRNB2 (cholinergic receptor nicotinic beta 2 subunit)
- DRD1 (dopamine receptor D1)
- ATP1B1 (ATPase Na+/K+ transporting subunit beta 1)
- ATP1A3 (ATPase Na+/K+ transporting subunit alpha 3)
- POMC (proopiomelanocortin)
- CACNA1A (calcium voltage-gated channel subunit alpha1 A)
- CACNA2D2 (calcium voltage-gated channel auxiliary subunit alpha2delta 2)
- KCNIP2 (potassium voltage-gated channel interacting protein 2)
- GRIN2A (glutamate ionotropic receptor NMDA type subunit 2A)
- ATP1A4 (ATPase Na+/K+ transporting subunit alpha 4)
- ATP1B3 (ATPase Na+/K+ transporting subunit beta 3)
- GRIN1 (glutamate ionotropic receptor NMDA type subunit 1)
- KCND2 (potassium voltage-gated channel subfamily D member 2)
- CACNB1 (calcium voltage-gated channel auxiliary subunit beta 1)
- GRIN3A (glutamate ionotropic receptor NMDA type subunit 3A)
- ATP1A2 (ATPase Na+/K+ transporting subunit alpha 2)
- SLC6A3 (solute carrier family 6 member 3)

Identifier: PW:0001857
Parent terms: is a procaine drug pathway
